Organism: Homo sapiens
Source: Harmonizome dataset Pathway Commons Protein-Protein Interactions
Set type: interacting protein
Association: protein-protein associations from low-throughput or high-throughput protein-protein interaction data
Measurement: association by data aggregation

Genes (227):
SLC34A3, SLC9A3, MAP2, SLC38A5, CAPNS1, PKN2, GRIA1, RAC1, SLC23A1, SLC5A3, RYR1, PKN3, TRPC7, SLC34A1, FKBP1B, SLC6A7, SLC24A4, SPTAN1, SLC5A1, CATSPER2, IL16, CATSPER3, PRKCI, SLC20A2, SLC28A1,
SLC10A6, SLC12A1, TRDN, CAMK2B, CACNA1E, ABL1, MCOLN3, SLC5A6, FUS, GRIA4, HTR3A, NANOS1, PKN1, HTR3B, TRPC6, GRIA3, SLC5A11, SLC24A1, SLC24A2, CAPN12, SLC5A9, CACNA2D3, PDZD11, CACNA2D2, PRKCZ,
HNF4A, CDH2, DNM1, TRPC1, PRKCB, ITPR1, SLC6A8, CAPN10, ATP2B4, SLC9A5, TRPV3, TRPM8, PRKCG, TRPV4, SLC6A6, CAPN1, CACNG2, RYR2, SLC6A5, CACNB3, CATSPER4, SLC13A4, CATSPERG, RHOJ, NCOA2,
P2RX1, SLC24A5, SLC6A2, SLC23A2, CAPNS2, HTR3C, SLC38A2, PRKCD, SLC4A8, TRPV5, CACNB1, MCOLN2, SLC5A5, TRPV6, SLC7A6, SLC13A5, VCP, SLC6A9, SLC6A11, SLC6A15, CAMK2A, CAMK2D, CATSPER1, SLC1A2, CTNNB1,
SRI, NEDD4, TRPM2, CAPN7, RYR3, PRKCQ, SLC28A3, PPP2R2A, SLC10A2, SLC10A1, SLC9A2, SLC12A2, RAP2A, GRIA2, SLC34A2, TRPM7, SLC60A2, PRKCA, SLC1A3, SLC1A1, SLC12A3, TRPC5, CAPN6, TRAF3, SLC8A2,
SLC22A5, ATP2B3, SLC38A3, RHOG, TRPC4AP, SLC13A2, TRPV2, TRPM6, RXRA, CRK, SYNGAP1, MAP3K10, PATJ, SLC24A3, HTR3D, NCOA1, SLC6A1, SLC6A13, SLC5A7, ITPR3, DUSP4, ATP2B2, SLC6A20, CIT, PPP2R1A,
CACNA1C, CAPN3, SLC22A15, SLC22A16, CACNG4, TRPC4, TRPV1, INA, SLC6A12, PRKCE, SLC6A19, RHOQ, CAPN9, SLC17A1, GRIN1, PRKCH, DLG2, TRPM1, MCOLN1, CACNB4, SLC3A2, UBC, TPCN2, DLGAP4, RAC2,
CACNA1B, CACNA1A, SLC9B1, STIM1, CACNA1D, TPCN1, HRAS, SLC9C2, CAPN11, SLC5A8, TJP1, SLC6A14, SLC9A4, TRPC3, HSPA1B, CATSPERD, SLC1A7, SLC9A1, CLTC, NF1, SLC4A10, CAMK2G, CATSPERB, SLC20A1, TRPA1,
DLG4, SLC8A1, SLC28A2, SLC5A4, NR1H4, SLC5A2, CNGA1, CAPN2, SLC38A1, SLC7A7, HNRNPU, ORAI1, SLC8A3, RPS6KA3, SLC6A3, SLC22A4, SLC1A6, CACNB2, ITPR2, CNGB1, CAPN5, SLC13A1, CLIC2, SLC13A3, MAP2K2,
TRPM3, ATP2B1

Gene list: GRIN2D
glutamate receptor, ionotropic, N-methyl D-aspartate 2D. N-methyl-D-aspartate (NMDA) receptors are a class of ionotropic glutamate receptors. NMDA channel has been shown to be involved in long-term potentiation, an activity-dependent increase in the efficiency of synaptic transmission thought to underlie certain kinds of memory and learning. NMDA receptor channels are heteromers composed of the key receptor subunit NMDAR1 (GRIN1) and 1 or more of the 4 NMDAR2 subunits: NMDAR2A (GRIN2A), NMDAR2B (GRIN2B), NMDAR2C (GRIN2C), and NMDAR2D (GRIN2D). [provided by RefSeq, Mar 2010] (NCBI Entrez Gene Database, 2906)
Link: http://www.ncbi.nlm.nih.gov/gene/2906
